mitotic spindle checkpoint (GO:0071174)
Caenorhabditis elegans, WormEnrichr library GO Biological Process AutoRIF

Set type: genes linked to the term through PubMed papers that mention both

Genes (24):
air-2, apc-1, bub-1, cccp-1, cdk-1, cyb-3, czw-1, dog-1, emb-1, emb-27, emb-30, fzy-1, hal-3, hcp-3, him-10, ify-1, lig-4, lis-1, mdf-1, mdf-2, mel-28, npp-15, san-1, such-1
